Gene set: mapk12
Species: Homo sapiens
Database: Harmonizome dataset GeneRIF Biological Term Annotations
Description: mitogen-activated protein kinase 12. Activation of members of the mitogen-activated protein kinase family is a major mechanism for transduction of extracellular signals. Stress-activated protein kinases are one subclass of MAP kinases. The protein encoded by this gene functions as a signal transducer during differentiation of myoblasts to myotubes. [provided by RefSeq, Jul 2008] (NCBI Entrez Gene Database, 6300)
Set type: biological term
Association: gene-biological term associations from literature-supported statements describing functions of genes
Measurement: association by literature curation

Genes (2):
MAPK12 MAPK14
